Organism: Mus musculus
Source: Gene Ontology annotations
Aspect: biological process
Evidence codes: IBA biological aspect of ancestor; IMP mutant phenotype

Genes annotated directly (1):
- Bdh2 (3-hydroxybutyrate dehydrogenase, type 2): involved in, IMP PMID:20550936; IBA

GO term: siderophore biosynthetic process
The chemical reactions and pathways resulting in the formation of siderophores, low molecular weight Fe(III)-chelating substances made by aerobic or facultatively anaerobic bacteria, especially when growing under iron deficient conditions. The complexes of Fe(3+)-siderophores have very high stability constants and are taken up by specific transport systems by microorganisms; the subsequent release of iron requires enzymatic action.
Identifier: GO:0019290
Synonyms: siderophore anabolism; siderophore biosynthesis; siderophore formation; siderophore synthesis
Parent terms: is a siderophore metabolic process; is a nonribosomal peptide biosynthetic process; is a secondary metabolite biosynthetic process
